Disease: immunodeficiency 34
Species: Xenopus tropicalis
Database: Alliance of Genome Resources disease annotations
Description: A phagocyte bactericidal dysfunction characterized by impaired respiratory burst in all types of phagocytes and increased susceptibility to infection by poorly virulent mycobacteria that has material basis in hemizygous mutation in the CYBB gene on chromosome Xp21.1-p11.4.
Identifier: DOID:0112000
Synonyms: AMCBX2; Atypical Mycobacterial Infection, Disseminated, X-Linked 2; Atypical Mycobacterial Infection, Familial Disseminated, X-Linked 2; IMD34; X-linked familial atypical mycobacteriosis 2; X-linked immunodeficiency 34, mycobacteriosis
Parent terms: is a X-linked recessive disease; is a phagocyte bactericidal dysfunction; is a Nontuberculous Mycobacterium Infections
Evidence codes: IEA electronic annotation

Associated genes (1):
- cybb (cytochrome b-245, beta polypeptide): implicated via orthology, IEA based on CYBB (Hsa)
